GO term: corrinoid adenosyltransferase activity
Species: Dictyostelium discoideum
Database: Gene Ontology annotations
Description: Catalysis of the reaction: 2 ATP + 2 corrinoid + reduced [electron-transfer flavoprotein] = 2 adenosylcorrinoid + 3 H+ + oxidized [electron-transfer flavoprotein] + 2 triphosphate. The corrinoid can be cob(II)yrinate a,c diamide, cob(II)inamide or cob(II)alamin.
Identifier: GO:0008817
Parent terms: is a transferase activity, transferring alkyl or aryl (other than methyl) groups
Aspect: molecular function
Evidence codes: IBA biological aspect of ancestor

Genes annotated directly (2):
- DDB_G0279905 (hypothetical protein): enables, IBA
- DDB_G0281875 (hypothetical protein): enables, IBA
